larval neuroblast
Drosophila melanogaster, Alliance of Genome Resources curated wild-type expression

Any neuroblast of the larva.

Identifier: FBbt:00007115
Parent terms: is a neuroblast; part of larval central nervous system
Child terms with annotated genes: larval terminal neuroblast (1); optic neuroblast (28)

Genes expressed here (29):
- Scgdelta (Sarcoglycan delta): (embryonic stage 16, RNA in situ) PMID:15161095
- nab (nab): (third instar larval stage, in situ reporter) PMID:23633511
- sea (scheggia): (third instar larval stage, immunohistochemistry) PMID:19654186
- nerfin-1 (nervous fingers 1): (embryonic stage 13, in situ reporter) PMID:19056518; (third instar larval stage, in situ reporter) PMID:19056518
- Optix (optix): (third instar larval stage, immunohistochemistry) PMID:25074684
- Syp (Syncrip): (first instar larval stage, immunohistochemistry) PMID:28851709; (early third instar larval stage, immunohistochemistry) PMID:28851709
- fzr (fizzy-related): (third instar larval stage, immunohistochemistry) PMID:18430931
- PyK (Pyruvate kinase): (larval stage, in situ reporter) PMID:26235423
- RfC4 (Replication factor C subunit 4): (third instar larval stage, immunohistochemistry) PMID:11438670
- lva (lava lamp): (larval stage, immunohistochemistry) PMID:22946051
- Imp (IGF-II mRNA-binding protein): (first instar larval stage, immunohistochemistry) PMID:28851709; (early third instar larval stage, immunohistochemistry) PMID:28851709
- mir-124 (mir-124 stem loop): (third instar larval stage, in situ reporter) PMID:22378639
- skl (sickle): (embryonic stage 16, RNA in situ) PMID:21558369; (embryonic stage 17, RNA in situ) PMID:21558369; 1 more
- gbb (glass bottom boat): (third instar larval stage, in situ reporter) PMID:29487331
- ase (asense): (third instar larval stage, immunohistochemistry) PMID:27510975; (third instar larval stage, in situ reporter) PMID:17055440
- mdlc (midlife crisis): (larval stage, immunohistochemistry) PMID:24026126
- CG3036 (uncharacterized protein): (embryonic stage 10, RNA in situ) PMID:18255354; (embryonic stage 11, RNA in situ) PMID:18255354
- pnt (pointed): (larval stage, immunohistochemistry) PMID:27025979
- rpr (reaper): (embryonic stage 17, RNA in situ) PMID:21558369; (embryonic stage 16, RNA in situ) PMID:21558369; 1 more
- Pfdn2 (Prefoldin 2): (larval stage, immunohistochemistry) PMID:27025979
- vari (varicose): (third instar larval stage, immunohistochemistry) PMID:18847477
- grim (grim): (embryonic stage 16, RNA in situ) PMID:21558369; (embryonic stage 17, RNA in situ) PMID:21558369; 1 more
- dpn (deadpan): (pharate adult stage P8, in situ reporter) PMID:28851709; (prepupal stage P4, in situ reporter) PMID:28851709; 5 more
- Zif (Zinc-finger protein): (third instar larval stage, immunohistochemistry) PMID:21074726
- loco (locomotion defects): (third instar larval stage, immunohistochemistry) PMID:18430931
- ScsbetaA (Succinyl-coenzyme A synthetase beta subunit, ADP-forming): (third instar larval stage, immunohistochemistry) PMID:19654186
- RecQ4 (RecQ4 helicase): (third instar larval stage, in situ reporter) PMID:18755177
- mira (miranda): (wandering third instar larval stage, immunohistochemistry) PMID:28851709; (pupal stage P6, immunohistochemistry) PMID:28851709; 3 more
- Meltrin (meltrin): (embryonic stage 12, RNA in situ) PMID:20705134; (embryonic stage 13, RNA in situ) PMID:20705134; 2 more

Further genes annotated to more specific terms (28):
clu, CycB, CycE, D, dsx, dup, E(spl)m8-HLH, eIF3b, ey, gcm, gcm2, geminin, grh, hth, klu, lama, NijA, Nop56, rho, RPA3, RpL10Ab, RpL30, scrib, slp1, slp2,
tll, Vsx1, wor
